Cell type: Plasmacytoid dendritic cell(pDC), Bone marrow, Lung Adenocarcinoma
Species: Homo sapiens
Database: CellMarker 2.0
Cell Ontology: CL:0000784
Papers: Microdissection of the Bulk Transcriptome at Single-Cell Resolution Reveals Clinical Significance and Myeloid Cells Heterogeneity in Lung Adenocarcinoma. Frontiers in immunology 2021 (PMID 34659209)
Tissue: Bone marrow
Condition: Lung Adenocarcinoma

Marker genes (1):
- TCL1A (TCL1 family AKT coactivator A): experiment (PMID 34659209)
